Organism: Homo sapiens
Source: Probes & Drugs

Targets (4):
- CACNG2 (calcium voltage-gated channel auxiliary subunit gamma 2): cellular pActivity 9.7
- CYP2C8 (cytochrome P450 family 2 subfamily C member 8): biochemical pActivity 5.52
- CYP2C9 (cytochrome P450 family 2 subfamily C member 9): biochemical pActivity 5.72
- GRIA1 (glutamate ionotropic receptor AMPA type subunit 1): biochemical pActivity 9.7; cellular pActivity 9.7

Compound: JNJ-61432059
